Organism: Mus musculus
Source: Gene Ontology annotations
Aspect: biological process
Evidence codes: IBA biological aspect of ancestor; IEA electronic annotation; ISO sequence orthology; ISS sequence or structural similarity

Genes annotated directly (2):
- Rpf2 (ribosome production factor 2 homolog): involved in, IEA
- Ddx55 (DEAD box helicase 55): involved in, ISS; IBA; IEA; ISO

Genes annotated directly: involved in, IBA (6):
Eif6 Las1l Nop2 Rpf1 Rpl7a Trmt112

Further genes annotated to more specific terms (23):
- Bop1 (block of proliferation 1)
- Ddx18 (DEAD box helicase 18)
- Ddx54 (DEAD box helicase 54)
- Ftsj3 (FtsJ RNA 2'-O-methyltransferase 3)
- Gtpbp4 (GTP binding protein 4)
- Mak16 (MAK16 homolog)
- Nol9 (nucleolar protein 9)
- Npm1 (nucleophosmin 1)
- Nsa2 (NSA2 ribosome biogenesis homolog)
- Pak1ip1 (PAK1 interacting protein 1)
- Pes1 (pescadillo ribosomal biogenesis factor 1)
- Ppan (peter pan homolog)
- Rbm34 (RNA binding motif protein 34)
- Rpl35 (ribosomal protein L35)
- Rpl37 (ribosomal protein L37)
- Rpl7 (ribosomal protein L7)
- Rpl7l1 (ribosomal protein L7-like 1)
- Rrp15 (ribosomal RNA processing 15 homolog)
- Tsr2 (TSR2 20S rRNA accumulation)
- Urb1 (URB1 ribosome biogenesis 1 homolog (S. cerevisiae))
- Wdr12 (WD repeat domain 12)
- Znhit3 (zinc finger, HIT type 3)
- Znhit6 (zinc finger, HIT type 6)

GO term: maturation of LSU-rRNA
Any process involved in the maturation of a precursor Large SubUnit (LSU) ribosomal RNA (rRNA) molecule into a mature LSU-rRNA molecule.
Identifier: GO:0000470
Parent terms: is a rRNA processing; part of ribosomal large subunit biogenesis
Child terms with annotated genes: maturation of LSU-rRNA from tricistronic rRNA transcript (SSU-rRNA, 5.8S rRNA, LSU-rRNA) (24)
